dGMP catabolic process
Macaca mulatta, Gene Ontology annotations

The chemical reactions and pathways resulting in the breakdown of dGMP, deoxyguanosine monophosphate (2'-deoxyguanosine 5'-phosphate).

Identifier: GO:0046055
Synonyms: dGMP breakdown; dGMP catabolism; dGMP degradation
Parent terms: is a purine deoxyribonucleotide catabolic process; is a purine deoxyribonucleoside monophosphate catabolic process; is a dGMP metabolic process
Aspect: biological process
Evidence codes: IEA electronic annotation

Genes annotated directly: involved in, IEA (6):
- NT5M (5',3'-nucleotidase, mitochondrial)
- XDH (xanthine dehydrogenase)
- NT5C (5', 3'-nucleotidase, cytosolic)
- NT5C1A (5'-nucleotidase, cytosolic IA)
- NT5C2 (5'-nucleotidase, cytosolic II)
- GDA (guanine deaminase)
